ATTRV122I amyloidosis
Homo sapiens, Orphanet rare diseases and associated genes

A rare hereditary Transthyretin (TTR)-related systemic amyloidosis (ATTR) with predominant cardiac involvement resulting from myocardial infiltration of abnormal amyloid protein.

Identifier: ORPHA:85451
Parent terms: is a Hereditary ATTR amyloidosis; is a Rare disorder potentially indicated for heart transplant

Associated genes (1):
- TTR (transthyretin): disease-causing germline mutation(s), PMID:11752443 PMID:25551524
